# DNA binding (GO:0003677)

Organism: Rattus norvegicus
Source: miEAA, GO Annotations indirect mature

microRNAs (45):
- rno-let-7a-5p
- rno-miR-1-3p
- rno-miR-101a-3p
- rno-miR-103-3p
- rno-miR-107-3p
- rno-miR-124-3p
- rno-miR-132-3p
- rno-miR-133a-3p
- rno-miR-133a-5p
- rno-miR-133b-3p
- rno-miR-145-5p
- rno-miR-146a-5p
- rno-miR-17-5p
- rno-miR-181a-5p
- rno-miR-182
- rno-miR-18a-5p
- rno-miR-190a-5p
- rno-miR-195-5p
- rno-miR-19b-3p
- rno-miR-206-3p
- rno-miR-208b-3p
- rno-miR-21-5p
- rno-miR-212-3p
- rno-miR-23b-5p
- rno-miR-27a-3p
- rno-miR-27a-5p
- rno-miR-27b-3p
- rno-miR-290
- rno-miR-29a-3p
- rno-miR-29b-3p
- rno-miR-30a-5p
- rno-miR-30b-5p
- rno-miR-30c-5p
- rno-miR-31a-5p
- rno-miR-338-3p
- rno-miR-34a-5p
- rno-miR-363-3p
- rno-miR-383-5p
- rno-miR-433-3p
- rno-miR-7a-5p
- rno-miR-7b
- rno-miR-93-5p
- rno-miR-96-5p
- rno-miR-98-5p
- rno-miR-9a-5p
